Organism: Homo sapiens
Source: Harmonizome dataset Pathway Commons Protein-Protein Interactions
Set type: interacting protein
Association: protein-protein associations from low-throughput or high-throughput protein-protein interaction data
Measurement: association by data aggregation

Genes (1440):
ADAM28, SRRM2, PRDX1, AQR, OSGEP, PSMB7, SERBP1, TNPO2, MAIP1, FYTTD1, SUGP2, CDC40, ABLIM3, YWHAQ, SRSF12, NUAK1, LARP1, CLPB, HIGD1A, PTPN1, JUP, MON2, LDHA, AURKA, MTA2,
ALDH3A2, RPS6KA2, PLCB3, TGM3, POLR1C, EIF3A, CTTN, QDPR, SLK, ATP5PO, DAGLB, EMD, SEC61B, CDK13, WEE1, PPP1CA, PRR5, MAPK9, EGFR, IDH2, LGR4, LAMB2, PEX13, SLC25A22, HDHD5,
RPS23, MYO6, HSPA6, ATP5F1B, SQSTM1, HSP90AA1, CDCA4, HSPH1, OTUB1, PPP2R1A, SRSF6, SERPINH1, LOX, MYLK2, CDC5L, INPPL1, FRYL, HSP90B1, KDELR2, ALG1, DYNC2H1, EXOSC10, VCAM1, HSPA1L, LSM12,
AHSA1, HSPA1B, RBM22, H2BC7, ATAD3A, AP2S1, SLC6A3, PSMB6, PHB2, LUZP1, SNRPA, HEBP1, KLB, RPL37A, PSMD13, PEA15, APMAP, NLK, FANCD2, SLC25A12, NAT10, RACGAP1, MSR1, TPI1, CDC73,
COPG2, MYL12A, ACSL3, PSMA5, RALY, HDAC6, SKP1, AGRN, RPS29, CSE1L, KRT15, CKAP4, HSP90AB1, SLC25A6, PEX16, ATP5PB, ACOT8, LAGE3, MAD2L1, MFAP4, SCAMP3, PRKAB1, PELO, PAFAH1B1, YWHAE,
DNM1L, SRPK1, MCCC1, H2AC7, KMT5C, GZMM, PSMA7, PCK2, KRT13, UBB, SRSF7, CNTNAP2, SMU1, WDR1, SCIN, B3GNT1, RNF2, PPID, SNRPE, NRF1, S100A8, ABAT, RUVBL2, DPM1, DSC1,
DDOST, LARS1, RPL4, IQGAP3, STT3B, SIN3A, INO80, FH, MLF2, SF3A1, CNP, MELK, PDPK1, ANAPC5, ACTN1, KLHDC2, SAFB2, KIF11, ATIC, MED14, STK4, PRPF40A, SRSF4, CEP250, CSNK1G3,
NIPSNAP2, LAMP2, AFG3L2, TRIM25, CHD4, RPL17, HMGB1, RAN, PPP1R12A, CNOT1, TFG, RNPS1, IMMT, SRSF3, AGK, TUBB1, ITGB4, LARP4B, CAMKK2, PFKP, INPP4B, RSL1D1, RDH11, NHERF1, SUCLA2,
FKBPL, LZTR1, HNRNPA1, HNRNPUL2, KRT80, KRT81, DAPK3, H2BC9, KCND3, ANXA2, PPT1, EFTUD2, PRP4K, MTREX, NPM1, PSMB1, H1-10, GAPDH, GSK3A, TUFM, ANAPC7, S100A11, H1-1, SLC1A5, RPL7A,
HNRNPR, RPS15A, KRT78, MAPRE1, RAB10, RPL21, MAP3K11, ESR1, DBN1, PRKCA, SUPT16H, PDLIM7, PSMD4, DCTPP1, ACTBL2, CAMK1D, UBA52, RPL28, SCFD1, OPA1, EXOC1, RPS6KA1, PIK3R1, TUBA3C, HSPA9,
CCT7, RBM39, SMARCA5, SNRPD3, MAPK3, ETFA, DNAJA4, RPL27A, ACTL6A, TRIM28, GATAD2A, GARS1, CSTF1, KPNA2, SUB1, CYB5R3, MYH10, ACOX3, ATXN2L, DNM2, SPEG, PPP6C, PSMC4, SPECC1, MAP7,
SEC13, SLC3A2, PFN1, TNFRSF14, RPL18, PEX1, RPS6KA4, GAK, MAPKAP1, NOP58, CCM2L, PEX2, ACVR2B, SLC25A11, RBM25, MAP1B, AKAP8L, CANX, PCMT1, RPL3, GRPEL1, PEX3, CDK5, SSB, RIPK2,
FASN, MTA1, GCDH, TTN, SON, DCD, RANGAP1, PSMA6, PTOV1, HNRNPH1, OXCT1, VPS45, AUP1, TUBG2, TMEM94, AHRR, ANXA1, RBX1, ARPC5, TRAP1, ATP2B4, RPS21, OFD1, GOLGA2, NQO2,
XPO5, DNAJB11, RCC2, RRBP1, SGO2, GLUD1, IQCB1, PEX5, CAPRIN1, PSMD12, PSMB2, EEF1D, PPP6R3, PTPN18, THOC2, RPL10, CAB39, TOR1AIP1, SRP68, TAOK1, GTF2I, TRA2A, MAP1LC3A, STXBP1, NME1,
LRRFIP2, IDS, SMN2, CYP51A1, PFDN2, THRAP3, ASB17, UPF1, PUF60, SGPL1, HECTD1, KRT85, LTV1, CBX3, PGD, RPS28, YTHDC1, GFPT1, LYN, CLCC1, TMPO, MYC, MARK3, SMC1A, SPAG5,
NEK11, FLII, TIMM23, HSD17B4, CBR1, ATR, SIAH1, ALDOA, KRT6B, CHORDC1, IQGAP1, DHX9, RAB6A, CCT3, SMARCA4, SLC25A3, SNAP91, MBD3, CCT5, DNAJB5, PDHA1, GTF3C6, GTF3C4, TBC1D15, MAX,
BPNT1, ARPC3, FER, CAMK2G, EIF3I, MED12, CDC42EP1, CRISPLD2, BAG2, MOGS, PDIA4, NUP210, KRT17, STK3, MED25, TPM1, DHX8, CLPX, SDF2L1, ARFGEF1, NUP188, SP1, ANKRD49, TIMM50, RAB14,
KRT18, NONO, ASPH, CBX5, KTN1, KRT31, ATAD3B, ATP1B3, EIF4G3, SPTLC2, MYH14, RPS12, GRB10, RACK1, CKMT1A, DDX3X, TNK2, RPS24, KRT33B, ACTG1, NIPSNAP1, LRRK2, EIF3G, SH3BGRL2, IDH1,
RAB4A, DDX39A, PGRMC1, FOXK2, CEP290, MARS1, CAMK2B, MED13, CFL2, SLC2A1, PPP4C, SMC4, CCT2, TRA2B, NIF3L1, CUL3, ADK, RPS19, HEBP2, MAP2K2, TPR, LSM14A, DDX20, ATP5F1C, RPL36,
COPA, PABPC1, TUBGCP2, ACO2, POLR1A, MAPK8, CASC3, RPLP0, IGF2BP1, HSPE1, PKLR, PKN3, COPG1, ATP5MK, RPL35A, CD81, GOLGB1, MAPK1, DYNC1I2, CALM1, SF3B4, POLDIP2, CWC22, RPL14, VAT1,
AP2B1, JAK1, PSMD11, A2M, HIRIP3, TAOK2, HYOU1, HCFC2, PPIE, PLS3, SLC7A5, SUMO2, MED29, CIP2A, PC, GEMIN5, RPS8, RPS6, KRT6A, SRC, STRAP, SRSF2, AGPS, HSPA8, ACTN4,
PGAM5, AIFM1, PSMC6, GPI, BZW1, MGME1, P4HA2, ACVR1, BRAF, PIGK, SFPQ, SRP14, CDK1, SMC2, HIPK1, TUBB4B, PSMA3, ILF2, FLG2, EZR, DHRS4, EPHB1, SF3B2, EIF3C, HSPA5,
NCK2, KRT9, PAK4, TPM2, GRWD1, CDK7, TUBA1A, RPS14, HADHA, KRT16, NAP1L1, UACA, NME2, G3BP1, NUFIP2, SNRNP200, TIMM44, SEC22B, MAPT, H1-4, HDAC1, PSMB3, RPS25, EEF1G, CEP76,
LDHB, LRRC59, BSG, NCLN, SPECC1L, TRAFD1, PGM2, LIMK1, XAB2, MYH9, MTDH, ACTB, H2AC19, PPP3CA, ARF1, PKM, PRKD2, PSMD1, PTGES2, ATXN10, RANBP2, TESK2, ARPC4, BCLAF1, MVP,
SUMO1, SNRPF, YME1L1, FIS1, FUS, PSMD3, GMFB, CLN6, ACOX1, DOK1, MYO3B, ASAH1, ELAVL1, HTR7, PKN1, MED17, RPS16, CLIC1, COQ8A, USP7, AHNAK, SLC25A13, S100A2, RPS5, PRKAG2,
ASNS, TUBA4A, MRPS27, ACSL4, RPLP2, SSR3, PPP2R5E, PEX10, NACA, PEX19, GRB2, CNDP2, SPTBN1, DLST, RPL22, CSNK1D, FAM120A, CWC15, ANGPT2, AIMP1, HUWE1, SKA2, CDC37, SIK2, AP2M1,
SRRM1, HM13, EIF2AK4, MYL6, MKI67, PRKCQ, GSN, RPL7, TERT, KRT5, IGHG1, PUS1, TOM1L1, PIP4K2C, PAWR, MYO1B, CCT8, DARS1, RBM8A, PDE4A, NUCLEOLIN, CCNT1, YBX3, YES1, TMED10,
OXSR1, STIP1, MAGED2, MAG, CPLX1, PRKAR2A, FYCO1, HADHB, IRS4, PDHB, DDB1, APEX1, POLR2B, PCP4L1, SNRNP40, TP53, C1QBP, HSPB1, FKBP4, CS, S100A6, TWF2, TMX1, DST, HNRNPU,
CDC42, CRNKL1, PRPF19, CHTOP, SPTAN1, JAK2, HNRNPA3, RBMX, SIK3, FBXO22, WDR6, PRPF6, AP2A1, CAPZB, SVOPL, MED24, PRDX2, ADCK1, ANP32A, LDHAL6A, ECH1, DNAJA1, FERMT2, NUMA1, TMED2,
ESYT1, PPP2R1B, RBBP7, CFL1, PI4KA, PYM1, CHLSN, PCCB, GSTP1, ATP2A2, SPR, SCCPDH, S100A9, CAND1, CLPTM1, TRIM21, CSNK1E, MTX1, MAGED1, PTK2, PGAM1, PYCR2, RPS20, IPO7, RPL29,
HEATR1, FMR1, IGF2BP3, DSG1, HNRNPA0, EIF5A, KRT10, RAP2C, PRKCSH, ZNFX1, EEF1A1, PRDX6, ZMYM2, EED, DDX6, THBS1, CD59, PGK1, KHDRBS1, SLC25A21, AIMP2, GCN1, UBC, UBE3C, CLPP,
RPSA, SYNE1, SAP18, LMNA, COPE, MRE11, TEC, CERS1, KRT2, PSMA4, MAP4K5, ACIN1, HNRNPM, CORO1C, SCO2, CLTCL1, MET, STT3A, COXFA4, GTF3C1, ARHGAP1, ZAP70, RICTOR, RECQL4, MLEC,
EPPK1, YWHAG, RPS27, FLNC, HNRNPK, SMAD2, TARDBP, EXOC4, MCCC2, ELOC, RPS10, ARL8B, UBE3B, ZC3H11A, UBD, SKA3, PSMD2, YWHAZ, SLC25A19, SLX1B, MDN1, FAR1, HSD17B12, NEFM, RPL18A,
RPN1, SACM1L, NDUFS3, H2AC1, ILF3, SNRNP70, PDCD6, RPL23, ABCF1, LGALS2, H1-3, RPL31, MNAT1, SYK, MICOS13, HNRNPA2B1, PTBP1, HNRNPD, HNRNPF, SEC23A, FYN, DAZAP1, PRDX3, MYO1A, YWHAB,
KRT19, TMOD3, UTRN, FANCI, MARK1, EIF4A1, PSMC5, PSMC2, FBXO6, OSBPL8, PRPF8, EPHB2, EIF3D, C2CD5, TECR, SKI, RPS2, PDIA3, H1-2, SNW1, DCTN1, ZC3HAV1, GPRC5A, SEC16A, NLRX1,
EIF2AK1, CCNH, POLR2A, KRT32, IQGAP2, SNRPA1, RPL13A, LYPLAL1, BCAS2, EPHX1, MPRIP, ALYREF, KRT77, GSTM1, RCN2, PLEC, HNRNPC, SRP72, MDH1, GYS1, PPP1CB, STAT1, NUDT3, PNN, HTATSF1,
TFRC, IMPDH2, FAF2, DPYSL2, TNKS, KYNU, UNC45A, AFF4, DDX21, GTF3C5, PCBP2, LYZ, MDH2, ATP5F1A, CCT6A, ATF2, PRKAA1, HAUS1, PPIA, HSPA4, AARS1, AURKB, ARHGEF2, TYK2, U2AF1,
SYN2, PRKAB2, SRPRB, RPS9, ENO1, PSMC1, RTN4, HCFC1, DDR1, CHMP2A, PPL, XRN2, ACACB, MRPL16, PLRG1, PXN, MED26, STK33, VAC14, RPS26, MARK2, GUK1, MTOR, SLC25A4, ARFGEF2,
RPS3A, DDAH1, HNRNPUL1, LRPPRC, PRMT5, RPS18, RPS4Y1, DDX17, CALB1, AZI2, PIM1, CDK19, G6PD, KRT1, CALU, DHCR7, TIMMDC1, TOMM22, CDK2, NDUFS2, PFKL, RAI14, DUT, EEA1, PSMB4,
PHGDH, HNRNPDL, CUL4A, STAT3, COMT, SNCA, PSMA1, BOLA2, GNL3, RPL30, ENO3, STK16, TMEM253, RPL24, MAPK6, SF3B1, MED4, DNAJB6, XRCC6, KRT7, SYNPO, HNRNPH2, DLAT, H3C2, RPS7,
NEXN, NSUN2, TXN, SERTAD4, XPOT, VIM, RPN2, WRNIP1, NFKBIA, PRKDC, SSR1, EEF1A2, EIF3L, ADRM1, NIP7, TMEM33, SACK1H, NDUFA8, SURF4, RPA3, PRDX4, MED27, RPL5, KRT4, ERC2,
SSBP1, EWSR1, PRKACA, MYO1C, EIF3J, ATAD1, PPP2R2B, TRIP13, CCT4, CEPT1, RPL12, XPO1, KPNB1, XRCC5, SOS1, KARS1, HSPD1, LIMK2, EPHB4, ACTG2, LIMA1, DCPH1, PRKAA2, PLK4, H3-4,
ZCCHC8, GNPAT, RARS1, TNPO1, DLD, CALR, APOB, COPB1, ERH, PYGB, IKBKE, ALB, CAPZA1, DYRK1A, EIF3F, ARPC1A, RUVBL1, EIF3E, VAV2, GNAI1, MED16, ACTC1, TIMM13, LGALS3BP, TUBA1C,
RFC3, RDH13, PSMA2, ARG1, PPP2R2D, LUC7L2, ITGA11, MAP3K2, CSNK1A1, DHRS7B, FKBP1A, LETM1, MAPK14, RPL6, DDX39B, SHMT2, PPP1R9B, PPP3R1, ACACA, TBKBP1, FSCN1, SET, KRT14, MAGOHB, SERPINB12,
MARK4, SLC25A5, RAB8A, ABLIM1, HSPBP1, SRP9, UBASH3B, SLC5A3, HAX1, TUBB, PRXL2A, PRMT1, CLK1, LMAN2, GSTM3, NTRK1, RPL26, CD247, CDIPT, SRSF1, FKBP8, ZBTB1, SPG7, IFIH1, TM9SF4,
SLC25A33, TAGLN2, PRKAG1, FN1, PCP4, SLC16A1, CAVIN1, IPO8, TUBG1, HTRA1, RCN1, RPS3, FGFR1, KRT8, RAB2A, CAT, RAB7A, SSR4, EIF4A3, TKT, RPS13, AP1G1, SKA1, PHB1, SLC39A7,
LMBR1, NEK9, EIF4G1, VAMP2, TUBA8, TAOK3, CSNK2A2, HSPA4L, MAP4K2, ITPR3, PRKCB, ATP1A1, SLC25A10, VDAC1, MYBBP1A, PPP2CB, ATP6V1G2, DOK2, PSMD6, RPL19, PSEN1, RPS4X, TUBB4A, PEX14, ANKAR,
PCBP1, RPS27L, CKM, KIT, TNIK, UBE2V1, R3HCC1, PKMYT1, H4C6, GPC4, IARS1, TBCD, TOMM34, EZH2, DNAJA2, BRD3, GEMIN4, ACAA1, CSNK2B, TARS2, HCK, PRPF31, NUP205, HNRNPAB, CSNK2A1,
NUP93, DRC4, STARD13, EIF3H, PTPN11, MATR3, VCP, RAB11A, CTSD, TGFBR1, LTN1, UBE2K, HNRNPL, BTK, FLNA, PKN2, TCP11L1, STK10, DHX15, WBP4, ABCD3, EPN2, MED8, POLH, SDF4,
SNRPB2, ECPAS, ACTR2, RPL11, SRSF10, LPCAT2, PTP4A1, AAK1, MED13L, CCDC9, FBXO2, PRPF4, FLNB, GAPVD1, CKB, TNK1, ACVR1B, ABL2, RAB35, BCAP31, TTI1, SEC61A1, RPLP1, PGRMC2, SCAF1,
CAD, MAP3K3, YBX1, TUBA4B, TUBB8, EEF1B2, PPP2CA, GOT1, AP3D1, BMPR1A, STAU1, P4HB, DNAJC10, MED9, RHBDD2, PEBP1, UGDH, MED20, NPEPPS, ULK3, WDR77, PFDN5, SRSF8, HRNR, USP19,
CAPNS1, SRSF9, PRSS1, YBEY, TMED9, MCM7, SPATA24, UBE2S, POLR2H, ZC3H13, TANK, BMP2K, RPL27, RPL26L1, HBA2, ACTR3, SACK1A, MSH6, HLA-C, SQOR, PSMC3, DTD1, RAB5C, GANAB, DYNLL1,
GTF3C3, CCDC85C, TP53BP1, UCHL1, LPCAT1, RPS6KA6, PRKCD, RPS11, TOMM70, GDPD1, RAD50, ALDOC, ACLY, STAT2, JUN, DNAJB12, TUBB6, SDHA, MINK1, COPB2, TUBB2A, DYNC1H1, LTA, SHC1, ERP44,
SNRPB, ESYT2, RAD52, HACD3, SARS1, RPL23A, COL8A1, SMC3, UBR5, DCK, VCL, DNAJC13, RPL15, HNRNPCL1, MTHFD2, NOMO1, ZC3H14, OTUD4, MCM5, RAB3C, RBM7, ANXA6, SYNCRIP, RAB1A, PIKFYVE,
EML1, ALPK3, ARAF, SNRPD2, ATP5MF, ARPC2, DYNC1LI1, MRPL12, SVIL, GDI2, MYO18A, VAV3, PPP2R5C, CSK, FOXK1, ACAD9, CBLB, RBM10, DNM1, TUBB2B, ACSL1, PCCA, RTCB, DHRS7, STUB1,
CDK9, GPAT4, EEF2, UBL4A, QARS, S100A7, DSP, CORO1B, NSDHL, TMEM161A, RPL10A, CDK12, EPRS1, CALCOCO2, KRT73, PABPC4, DNAJB1, RAD23B, MAP3K4, NOP2, RAB1B, CLTC, OGT, GRM7, GEMIN2,
BRD4, SPTLC1, TUBB3, CCNC, RPS17, GRAMD1A, TTC1, DYNC1LI2, TBK1, DDX5, MED23, MAT2A, RPL8, ZNF326, CDK3, SF3B3, UBE2L3, PTK2B, CAMK2D, GSK3B, MAGOH, PAN2, ANP32B, IGSF8, MLLT1,
RAB5B, RNH1, MTHFD1, FDFT1, SLC25A1, LMO7, PSMB5, RPL13, EIF3B, PSD4, GDI1, DHX29, TCP1, RPS6KA3, MED15

Gene list: TUBA1B
tubulin, alpha 1b.  (NCBI Entrez Gene Database, 10376)
Link: http://www.ncbi.nlm.nih.gov/gene/10376
